InterPro Predicted Protein Domain Annotations
Organism: Homo sapiens
Source: Harmonizome
Protein domains predicted for gene products based on sequence similarity to known domain signatures

## Pleiotrophin/Midkine, C-terminal domain
Genes: MDK, PTN

## TRAM1-like protein
Genes: TRAM1, TRAM1L1, TRAM2

## Uncharacterised protein family UPF0139
Genes: WDR83OS

## Non-structural maintenance of chromosomes element 1
Genes: NSMCE1

## Inositol monophosphatase, metal-binding site
Genes: BPNT1, IMPA1, IMPA2, INPP1

## Pleiotrophin/Midkine disulphide-rich domain
Genes: MDK, PTN

## Ribosomal protein S6e, conserved site
Genes: RPS6

## Centrosome-associated, FAM110, N-terminal domain
Genes: FAM110A, FAM110B, FAM110C, FAM110D

## COG complex component, COG2, C-terminal
Genes: COG2

## Clathrin, heavy chain-related
Genes: CLHC1

## Serine hydroxymethyltransferase, pyridoxal phosphate binding site
Genes: SHMT1, SHMT2

## Lipoyl synthase
Genes: LIAS

## Myo-inositol-1-phosphate synthase, GAPDH-like
Genes: ISYNA1

## SAGA complex, Sgf11 subunit
Genes: ATXN7L3

## Prefoldin alpha-like
Genes: PFDN5, URI1, UXT, VBP1

## Uso1/p115-like vesicle tethering protein, C-terminal
Genes: USO1

## Ribosomal protein L3, bacterial/organelle-type
Genes: MRPL3

## Ribosome recycling factor domain
Genes: MRRF

## Frizzled-6
Genes: FZD6

## Signal transduction histidine kinase-related protein, C-terminal
Genes: BCKDK

## Hermansky-Pudlak syndrome 4 protein
Genes: HPS4

## 6-pyruvoyl tetrahydropterin synthase, cysteine active site
Genes: PTS

## Mitochondrial ribonuclease P, tRNA methyltransferase protein 1
Genes: TRMT10C

## G protein-coupled receptor 162
Genes: GPR162

## CB1 cannabinoid receptor-interacting protein 1
Genes: CNRIP1

## Glycyl-tRNA synthetase
Genes: GARS1

## Ribosomal protein S5, eukaryotic/archaeal
Genes: RPS2

## Cytoskeleton-associated protein 2, C-terminal
Genes: CKAP2, CKAP2L

## Signal recognition particle, SRP54 subunit
Genes: SRP54

## Solute carrier family 26 member 1
Genes: SLC26A1

